positive regulation of cellular response to heat
Macaca mulatta, Gene Ontology annotations

Any process that activates or increases the frequency, rate or extent of cellular response to heat.

Identifier: GO:1900036
Synonyms: activation of cellular response to heat stress; positive regulation of cellular response to heat stress; up regulation of cellular response to heat stress; up-regulation of cellular response to heat stress; upregulation of cellular response to heat stress
Parent terms: is a positive regulation of cellular process; is a positive regulation of response to stimulus; is a regulation of cellular response to heat
Regulates: positively regulates cellular response to heat
Aspect: biological process
Evidence codes: IEA electronic annotation

Genes annotated directly (1):
- IER5 (immediate early response 5): involved in, IEA
